# detection of mechanical stimulus involved in sensory perception

Organism: Danio rerio
Source: Gene Ontology annotations
Aspect: biological process
Evidence codes: IBA biological aspect of ancestor; IMP mutant phenotype

The series of events in which a mechanical stimulus is received and converted into a molecular signal as part of sensory perception.

Genes annotated directly (6):
- myo6b (myosin VIb): acts upstream of or within, IMP PMID:15282151; IMP PMID:15317943
- myo7aa (myosin VIIAa): acts upstream of or within, IMP PMID:9491988
- lhfpl5a (LHFPL tetraspan subfamily member 5a): acts upstream of or within, IMP PMID:9491988 | involved in, IBA
- pcdh15a (protocadherin-related 15a): acts upstream of or within, IMP PMID:9491988
- lhfpl5b (LHFPL tetraspan subfamily member 5b): involved in, IBA
- tomt (transmembrane O-methyltransferase): acts upstream of or within, IMP PMID:9491988

Further genes annotated to more specific terms (8):
- cdh16 (cadherin 16, KSP-cadherin)
- tmem120aa (transmembrane protein 120Aa)
- chrna10a (cholinergic receptor, nicotinic, alpha 10a)
- tmc2b (transmembrane channel-like 2b)
- tmc1 (transmembrane channel-like 1)
- chrna10b
- tmc2a (transmembrane channel-like 2a)
- tmem132e (transmembrane protein 132E)

Identifier: GO:0050974
Synonyms: sensory detection of mechanical stimulus; sensory detection of mechanical stimulus during sensory perception; sensory perception, sensory detection of mechanical stimulus; sensory perception, sensory transduction of mechanical stimulus; sensory transduction of mechanical stimulus; sensory transduction of mechanical stimulus during sensory perception
Parent terms: is a detection of stimulus involved in sensory perception; is a detection of mechanical stimulus; part of sensory perception of mechanical stimulus
Child terms with annotated genes: detection of mechanical stimulus involved in sensory perception of sound (8); detection of mechanical stimulus involved in sensory perception of pain (1)
